GO term: glycerol-3-phosphate dehydrogenase (NAD+) activity
Species: Xenopus tropicalis
Database: Gene Ontology annotations
Description: Catalysis of the reaction: NAD+ + sn-glycerol 3-phosphate = dihydroxyacetone phosphate + H+ + NADH.
Identifier: GO:0141152
Synonyms: alpha-glycerol phosphate dehydrogenase (NAD) activity; alpha-glycerophosphate dehydrogenase (NAD) activity; glycerol phosphate dehydrogenase (NAD) activity; glycerol-3-phosphate dehydrogenase (NAD) activity; glycerol-3-phosphate dehydrogenase [NAD+] activity; glycerophosphate dehydrogenase (NAD) activity
Parent terms: is a glycerol-3-phosphate dehydrogenase [NAD(P)+] activity
Aspect: molecular function
Evidence codes: IEA electronic annotation

Genes annotated directly (2):
- gpd1 (glycerol-3-phosphate dehydrogenase 1): enables, IEA
- LOC101732858 (glycerol-3-phosphate dehydrogenase [NAD(+)], cytoplasmic): enables, IEA
